GPR39 (Homo sapiens): relations recorded in curated interaction databases

GPR39 interacts with GSK3B (IntAct/BioGRID) [PMID 21900206]; HNF1A (BIND) [PMID 14988562]; HNF4A (BIND) [PMID 14988562]; HTR1A (IntAct) [PMID 26365466].